CCDC138 (Homo sapiens): relations recorded in MSigDB transcription factor motif sets

CCDC138 has its expression controlled by CEBPA; GATA4; REPIN1; SP1.